Organism: Homo sapiens
Source: Harmonizome dataset HMDB Metabolites of Enzymes
Set type: metabolite
Association: protein-metabolite associations by manual literature curation
Measurement: association by literature curation

Genes (26):
- LIPE (lipase E, hormone sensitive type)
- PNLIPRP3 (pancreatic lipase related protein 3)
- PNLIP (pancreatic lipase)
- PLIN4 (perilipin 4)
- PNPLA3 (patatin like domain 3, 1-acylglycerol-3-phosphate O-acyltransferase)
- LPL (lipoprotein lipase)
- APOC2 (apolipoprotein C2)
- MGLL (monoglyceride lipase)
- LIPF (lipase F, gastric type)
- PNLIPRP2 (pancreatic lipase related protein 2 (gene/pseudogene))
- CEL (carboxyl ester lipase)
- CES1 (carboxylesterase 1)
- MOGAT2 (monoacylglycerol O-acyltransferase 2)
- PNLIPRP1 (pancreatic lipase related protein 1)
- PNPLA2 (patatin like domain 2, triacylglycerol lipase)
- GPAT3 (glycerol-3-phosphate acyltransferase 3)
- PNPLA4 (patatin like domain 4, phospholipase and triacylglycerol lipase)
- MOGAT3 (monoacylglycerol O-acyltransferase 3)
- DGAT1 (diacylglycerol O-acyltransferase 1)
- PLB1 (phospholipase B1)
- LIPG (lipase G, endothelial type)
- P4HB (prolyl 4-hydroxylase subunit beta)
- LIPC (lipase C, hepatic type)
- DGAT2 (diacylglycerol O-acyltransferase 2)
- MOGAT1 (monoacylglycerol O-acyltransferase 1)
- MTTP (microsomal triglyceride transfer protein)

Gene list: TG(18:1(11Z)/18:0/18:2(9Z,12Z))[iso6]
Link: http://www.hmdb.ca/metabolites/HMDB10447
